Organism: Homo sapiens
Source: Harmonizome dataset TargetScan Predicted Nonconserved microRNA Targets
Set type: microRNA
Association: target gene-microRNA associations predicted using nonconserved miRNA seed sequences
Measurement: association by computational motif search

Genes (354):
EFCAB7, NKIRAS1, PTCD3, FEZ2, PTGR1, CLASP2, MLH3, C5orf47, ME1, PMS2, SETX, PLEKHA5, NAP1L1, SLC10A1, NPHP1, ESYT3, ERICH5, SLC66A1LP, ATP5MJ, ACTR2, B3GALT1, SH3BGR, KNSTRN, ZBTB14, DLD,
DUSP19, RNF149, NBR1, SLC35D3, PTPRG, C1orf87, PNPLA1, RBM41, SPRY3, TAF7L, SPCS3, TMEM236, PCSK2, SLC2A3, HPGD, ICE2, RAD51AP1, GABBR2, UEVLD, DUS1L, PIGK, SERPINB9, PIGU, NEMP2, MTARC1,
MAX, XG, UFC1, TCF21, RAB11FIP1, AURKA, UBQLN4, SIRT5, SLC35C1, SH3BP4, IL33, CALCRL, CALR3, NTN4, CEP57L1, DSC3, CPNE3, PARP14, NOL9, CCDC89, AGTR1, CCNB1IP1, BBS7, SNRPF, ZNF280C,
MSTO1, VAPA, PCM1, FOXR2, CEP76, DNAJB9, AK4, C3AR1, NCOA3, DOCK5, IFI30, MRPS9, ORC5, LAPTM4B, DMRT2, RGS1, THEMIS2, LGALS8, CHST5, RUFY2, ATP6V1G2, SHISA3, MACIR, ZYG11B, PCDHB4,
CAMLG, TMEM132E-DT, RPRM, ACAP2, TC2N, PKHD1L1, ARFGAP3, SRD5A1, REDIC1, QPRT, TMA16, SPAG1, UBE2F, GSR, PPIP5K2, TBX18, ATP5MC3, SETD9, MYO5B, FSIP1, ZNF608, NABP2, NAB1, NAF1, KIF18A,
AGA, C1orf94, DIAPH3, CREG1, ADAMTSL4, GUCY1A1, PTPN13, P2RY13, LTA4H, PLPP4, CRBN, LINC01205, CD55, N4BP2L1, NRIP1, PPP4R3B, OPA3, NOC3L, MCM9, HAUS6, PHF14, CA13, FAM241B, RGPD1, SOX5,
FUT9, SOX6, PPARGC1A, DYNLT3, DCLK1, LACTB2, SLC9B2, AMBN, POGK, KCNJ13, RELN, PCDHB10, SPIN4, CRISPLD2, SLC4A8, CD34, IL22, SLFN5, RPE, DAZL, FAM177A1, MUC7, ARL6IP6, SYNC, PDCD2,
SF3B1, TLCD4, ATP5IF1, IL12B, NAA16, DNAJC18, WNT2, CIT, USP49, CRNKL1, ANO3, GZF1, COL4A1, ZFAND4, NFE2L3, TCAIM, BAALC, SOS2, TMEM117, CEP68, C5orf15, UBE2B, STK17A, PIGH, ZNF711,
NAAA, RBMS3, ZNF92, ABRAXAS1, ARPC5, KCNG3, RAD17, KRTAP8-1, GLRA3, HDHD5, HELZ, TUBE1, TCFL5, RASGEF1A, ATP2A2, ZNF318, ALDH1A1, XPO4, SIRPD, ZNF417, COL14A1, CDH17, PHEX, PRMT2, RASAL2,
PLEKHA7, CASQ1, LNX2, ZBTB10, CDC37L1, PITPNA, FKBP6, YIPF2, DLAT, LDAH, PLPPR4, BICRAL, ALG13, LIN7A, SLC39A3, CASP2, AKT3, PJA1, ASB4, FKTN, GLYAT, PTH2R, C2orf80, GFM2, SLK,
MID1, SDCBP, NCKAP5, OSGEPL1, MTHFD1, ST7L, SUMO1, SUPT7L, TATDN3, WBP1, HRNR, RBFA, KRT4, PRADC1, GORAB, SPTY2D1, SNN, EGLN3, EMCN, FDX1, MYCT1, TMEM120B, PEX13, SLC2A14, NOL4,
MTHFD2L, LANCL1, C6orf120, SNX5, GLCE, IL33R, PRORP, MSRB2, ATP5MF-PTCD1, TRAF3IP2, DIPK2A, CPB2, MAPK1IP1L, RTL6, PNMA1, KATNAL1, ZMYM6, ARB2A, RO60, GYPE, PTCD1, NETO1, FIGN, TGOLN2, CCDC191,
ARF4, BPTF, MYO16, MICAL2, PURA, VMA21, UCHL1, SKAP2, SMPX, KBTBD11, TCHHL1, F8, AKAP5, TRPC6, IL18RAP, BNIP3, PSIP1, SCD5, POLR1D, SETDB2, THSD4, UTP23, CHM, NSMAF, ETNK1,
PPM1E, SCAF11, PSAT1, NSG1, FRMPD4, OPALIN, GOLGB1, SLC17A6, PTPDC1, HVCN1, KCNMB2, TLCD2, FNDC9, ZXDB, TCEANC, SGTB, PCDH7, LOC401052, BCKDHB, LAMTOR3, TMEM50B, TMEM225B, SCP2, FCAR, CNKSR1,
PRKAA1, KLB, ASPHD2, PSMC3IP

Gene list: hsa-miR-562
microRNA 562. microRNAs (miRNAs) are short (20-24 nt) non-coding RNAs that are involved in post-transcriptional regulation of gene expression in multicellular organisms by affecting both the stability and translation of mRNAs. miRNAs are transcribed by RNA polymerase II as part of capped and polyadenylated primary transcripts (pri-miRNAs) that can be either protein-coding or non-coding. The primary transcript is cleaved by the Drosha ribonuclease III enzyme to produce an approximately 70-nt stem-loop precursor miRNA (pre-miRNA), which is further cleaved by the cytoplasmic Dicer ribonuclease to generate the mature miRNA and antisense miRNA star (miRNA*) products. The mature miRNA is incorporated into a RNA-induced silencing complex (RISC), which recognizes target mRNAs through imperfect base pairing with the miRNA and most commonly results in translational inhibition or destabilization of the target mRNA. The RefSeq represents the predicted microRNA stem-loop. [provided by RefSeq, Sep 2009] (NCBI Entrez Gene Database, 693147)
Link: http://www.targetscan.org/cgi-bin/targetscan/vert_70/targetscan.cgi?mirg=hsa-miR-562
